Organism: Homo sapiens
Source: HGNC gene groups

Members (13):
MT-ND5 MT-ND2 MT-CO2 MT-ND4L MT-CYB MT-CO3 MT-ND3 MT-ND4 MT-ATP6 MT-ND1 MT-ATP8 MT-CO1 MT-ND6

Gene group: Mitochondrially encoded protein coding genes
Identifier: HGNC group 1974
Parent terms: subgroup of Mitochondrial genome (MT-)
